Leukemia_Andersson05_100genes_AMLVsALL
Homo sapiens, GeneSigDB

Table S5 Table showing the top 100 ranked genes identified by discriminatory analysis comparing AML with ALL (P 0.001) *Value from discriminatory analysis  with a high value indicating a high correlation with the classes 2.
#The minus (-) sign indicates relative upregulation in AMLs  a plus (+) sign indicates upregulation in ALLs.

Tissue: Leukemia
Study organism: Human
Platform: Custom cDNA Array
Source paper: PMID 15843827, TableS51

Genes (82):
CEBPA, CES1, FNDC3B, P4HB, STAR, MYO1F, PYGL, MAP1LC3B, HPS4, TFIP11, VAMP7, MAPKAPK3, MAFG, ZC4H2, SLC12A7, GIPC1, RPN1, SOX4, DDOST, RBMS2, CD44, SPTAN1, GLO1, SINHCAF, CITED2,
DUSP3, CYFIP2, B4GALT5, GPATCH8, LCK, CPD, CD99L2, ICAM2, TRIQK, PSME2, IL7R, ZFP36L1, TMEM263, CD9, TMSB10, OTULINL, SYNC, SENP3, CARHSP1, PYGM, ATP6AP2, SOX6, CD68, MTF1, TRMT5,
CBX5, PIR, RP11-645C24.1, LGALS3BP, ANXA1, LBH, STRBP, LEF1, RPF2, ZFR, NCOA4, ZNF829, SSBP2, FAH, USP22, TMEM268, OAS2, AMH, IFI16, APLP2, NFE2, NOTCH2, PIK3CB, GLRX, MXI1,
RHOH, ERLIN1, GAB1, QSOX1, MSI2, ARL8B, MYH11
